# Myxomatous Mitral Valve Prolapse 2

Organism: Homo sapiens
Source: Rat Genome Database disease ontology annotations
Evidence codes: EXP inferred from experiment; IAGP association of genotype and phenotype

Genes annotated directly (1):
- DCHS1 (dachsous cadherin-related 1): EXP from CTD; IAGP from OMIM; IAGP from ClinVar PMID:25741868; 1 more

Identifier: DOID:9002971
Synonyms: MITRAL VALVE PROLAPSE 2; MITRAL VALVE PROLAPSE, MYXOMATOUS 2; MMVP2; MVP2
Parent terms: is a mitral valve prolapse
